Organism: Caenorhabditis elegans
Source: Alliance of Genome Resources curated wild-type expression

Genes expressed here (2):
- pal-1 (Homeobox protein pal-1): (embryo Ce, in situ reporter) PMID:31923384
- pax-3 (Paired box protein 3 homolog): (embryo Ce, in situ reporter) PMID:26953187

Structure: P7/8L
Postembryonic blast cells for ventral cord motorneurons, ventral hypodermis, vulva, male preanal ganglion; ventral hypodermis in L1
Identifier: WBbt:0004414
Parent terms: is a ventral cord blast cell
